Organism: Homo sapiens
Source: ChEA3 tissue library, innate immunity
Content: genes co-expressed with the factor in samples of this tissue

Co-expressed genes (300):
NME3, DGCR6L, SCAND1, ALKBH7, LAMTOR4, TMEM219, ARL6IP4, PGLS, VPS28, TPGS1, FBXL15, JOSD2, NDUFS7, GMFG, AGPAT2, MRPL41, BLOC1S1, AURKAIP1, NDUFA11, DUSP23, NDUFB7, NUDT14, MRPL28, GPAA1, SURF1,
BAD, MRPL54, TMEM160, SSNA1, ARF5, ANTKMT, LAMTOR2, PIGQ, BRMS1, EVA1B, CYBA, ELOB, EDF1, GABARAP, ABTB1, COX14, SHARPIN, H2AJ, CISD3, ATP5F1D, SDHAF1, STYXL1, SF3B5, RFXANK, CHMP6,
IFI27L2, ZDHHC12, VAMP8, NDUFB11, NDUFA2, PSMG3, POLR2J, TRAPPC1, MRPL43, SIGIRR, DPM3, RFNG, ARL2, MVB12A, WDR83OS, COX6B1, RNASEK, RNF181, NDUFB10, PPP4C, MICOS13, AP2S1, TMUB1, B3GAT3, AP003419.11,
COMTD1, SPSB2, UBXN11, MRPL53, SAT2, REX1BD, S100A6, DPP7, EIF3G, ACOT8, LMAN2, EIF3K, MGMT, BBLN, SLX1A, MZT2B, CCNQ, LYPLA2, RNPEPL1, VKORC1, JTB, FUOM, TMEM265, ASPSCR1, TMEM205,
EIF4EBP3, COPE, GFER, NDUFA13, CTD-2192J16.22, RABAC1, TRAPPC6A, SERF2, NICOL1, ZFAND2B, RAB32, TRAPPC5, MBD3, UQCR11, MRPL23, NMRAL1, TUSC2, DHRS4L2, NSMCE1, FASTK, NOSIP, CHCHD1, CATSPER1, RPUSD1, YIF1B,
POLL, EXOSC4, ZGLP1, DDT, PGP, RBM42, SERPINB6, SLC39A3, NUDT18, COX4I1, TAFAZZIN, ECI1, ROMO1, FAAP20, RENBP, PPCDC, IGFLR1, BRI3, ZNF581, NUDT1, OAZ1, PRADC1, B3GALT4, SWI5, SULT1A3,
TMEM141, SLC25A11, SDHAF2, GUK1, HIGD2A, TMEM203, CCDC85B, AIP, STXBP2, S100A4, MCRIP2, COMMD5, NDUFV1, FLYWCH2, ZFYVE19, NAA38, COX8A, NDUFS3, RIN1, LSM10, OXLD1, FO538757.1, TFPT, PQBP1, NDUFA8,
MRPL20, TEN1, TRAPPC2L, RPS6KB2, ERGIC3, REEP4, SMIM20, GSTP1, MIEN1, CFAP410, SIL1, CIAO2B, AMDHD2, SLC66A2, RALY, BABAM1, CLEC3B, EEF1D, DOK1, MSRB2, KRTCAP2, TWF2, NDUFS8, PSMB3, ZNF32,
PUSL1, CYB561D2, POLR2L, CD2BP2, HDAC11, RPP25L, TMEM147, PYCARD, SMIM29, NDUFB2, BCL7C, APRT, STUB1, MRPL55, KIAA2013, PARL, TIMM13, WASH3P, ATP5IF1, POLR2E, NELFE, EGLN2, BAX, HOMER3, UQCRQ,
LST1, NAPRT, EMC9, UBA52, LAGE3, NENF, UBL5, NPEPL1, ARPC4, STX10, C16orf86, MPG, NAA10, URM1, ATOX1, PWWP2B, ADCK5, PHPT1, CEMP1, RAB34, UBE2J2, TMEM79, SURF2, ACADS, MPDU1,
TMEM256, GPX1, PRSS36, PSMB10, COMMD7, PTDSS2, UQCC3, NTMT1, TST, LGALS1, CHMP2A, MPST, DHRS7B, NFKBIL1, B4GALT7, FIS1, RANGRF, CUTA, OVCA2, GSTO1, RP13-512J5.1, MAP2K2, SIRT6, MRPS11, STX8,
WASH6P, SLC61A1, RPL18, STARD3, C11orf68, TBC1D22A, GADD45GIP1, TCF25, DHRS4, ATP5ME, TSPO, COMMD4, LRRC14, HCFC1R1, POLD4, SNF8, PIH1D1, HCST, SLC2A8, UROD, RGS10, CLTB, CST3, DNAJC4, TSSC4

Transcription factor: ZNF524 (zinc finger protein 524)
